# MP_INCREASED_ACUTE_INFLAMMATION

Organism: Mus musculus
Source: MSigDB 2026.2.Mm, Mammalian Phenotype Ontology

greater than the expected early reaction of the microcirculation, characterized by movement of fluid and leukocytes from the blood into extravascular tissues; initiated by injury, infection, or local immune response

Members (161):
Cd44, U90926, C3ar1, Ptgs2, Rgs3, Marchf2, Cd96, Mertk, Nlrp3, Exph5, Mefv, Pilra, Fcer2a, Cd300lf, Cmklr1, Hpgds, Mir149, Mme, Akna, Ifng, Il6st, Adamts18, Tnf, Nfe2l2, Otc,
Lep, Slc2a6, Cfhr1, Il10, Tbxa2r, Ntan1, Hnrnpd, Gpr34, Ccr5, Usp18, Lgals2, Jund, Slpi, Bcr, Sstr4, Lat2, Rab44, Prkcd, C1qtnf4, Dusp1, Tnfaip8l2, Mvk, Hspa12a, Cfh, Kcnj8,
Mmp9, Fyn, Trpm4, Arhgap25, Pcsk1, Nr4a1, Gfi1, Trafd1, Pias1, Adora2b, Cish, Dusp10, Foxp3, Thbd, Ctla4, Nlrx1, Ash1l, Sbsn, F11r, Mir146, Fpr2, Serpina6, Flg, Lgals3bp, Ptges,
Tia1, Tbk1, Trim8, Il1rn, Milr1, Ppia, C1qtnf6, Irak3, Lpar2, Treml1, Rgs13, Pla2g4a, Sectm1a, Cybb, Lif, Akr1c21, Mfsd2b, Lcn10, Il20rb, Lilrb4a, Cd28, Zdhhc12, Vwf, Serpine1, Metrnl,
Mir21a, Rhbdd1, Rab26, Ppara, Dusp11, Arrb2, Fcgr2b, Fcer1a, Stard7, Ppm1a, Nlrc3, Trem2, Mst1r, Ptafr, Nfkbid, Tsc22d3, Ptger3, Cpn1, Ccr1, Srxn1, Il4ra, Fos, Rcan1, Eif2ak2, Enpp3,
Pip5k1b, Stip1, Lepr, Smpdl3b, Ttc39aos1, Ptgs1, Gpr108, Atf2, Il22, Procr, Ighg1, Ptges2, Il13, Tmem106a, Fas, Gpa33, Casp12, Stat3, Il25, Ncf1, Sigirr, Cd276, Ncoa3, Parg, Otud1,
Lacc1, Fes, Il27, Ptgdr2, Slc37a2, Tnfrsf1a, Trpm7, Mir223, Pla2g2d, Fbn1, Vipr2

Exact source: MP:0005088
